# regulation of cardiac muscle cell action potential

Organism: Rattus norvegicus
Source: Gene Ontology annotations
Aspect: biological process
Evidence codes: IDA direct assay; IEA electronic annotation; ISO sequence orthology; ISS sequence or structural similarity

Any process that modulates the frequency, rate or extent of action potential creation, propagation or termination in a cardiac muscle cell. This typically occurs via modulation of the activity or expression of voltage-gated ion channels.

Genes annotated directly (7):
- Camk2d (calcium/calmodulin-dependent protein kinase II delta): involved in, IDA (occurs in regular ventricular cardiac myocyte) PMID:12676813
- Slc4a3 (solute carrier family 4 member 3): involved in, ISS; ISO
- Calm3 (calmodulin 3): involved in, ISS; IEA; ISO
- Calm2 (calmodulin 2): involved in, ISS; IEA; ISO
- Calm1 (calmodulin 1): involved in, ISS; IEA; ISO
- Tmem161b (transmembrane protein 161B): involved in, IEA; ISO
- Nos1ap (nitric oxide synthase 1 adaptor protein): involved in, IDA PMID:24665357

Further genes annotated to more specific terms (22):
Akap9 Ank2 Atp2a2 Bin1 Cacna1c Cav1 Cav3 Ctnna3 Cxadr Dlg1 Dsc2 Dsg2 Dsp Fgf13 Gja5 Hcn4 Jup Pkp2 Rangrf Ryr2 Tbx18 Trpm4

Identifier: GO:0098901
Parent terms: is a regulation of action potential
Regulates: regulates cardiac muscle cell action potential
Child terms with annotated genes: regulation of AV node cell action potential (4); regulation of bundle of His cell action potential (2); regulation of Purkinje myocyte action potential (1); regulation of SA node cell action potential (3); regulation of cardiac muscle cell action potential involved in regulation of contraction (8); regulation of atrial cardiac muscle cell action potential (4); regulation of ventricular cardiac muscle cell action potential (12)
